Phenotype: resistance to chemicals: decreased (methoxsalen)
Species: Saccharomyces cerevisiae S288C
Database: Saccharomyces Genome Database phenotype annotations
Parent terms: is a resistance to chemicals: decreased

Genes whose perturbation gives this phenotype (6):
- RNR4 (ribonucleotide-diphosphate reductase subunit RNR4): unspecified, classical genetics, UV irradiation PMID:7009316
- RAD52 (recombinase RAD52): null, classical genetics, 365-nm UVA, sensitivity factor 2.4 PMID:1944369
- RAD1 (ssDNA endodeoxyribonuclease RAD1): reduction of function, classical genetics, 365-nm UVA, sensitivity factor 5.1 PMID:1944369
- RAD6 (E2 ubiquitin-conjugating protein RAD6): reduction of function, classical genetics, 365-nm UVA, sensitivity factor 1.8 PMID:1944369
- REV3 (DNA-directed DNA polymerase): unspecified, classical genetics, UV irradiation PMID:7009316
- PSO2 (DNA cross-link repair protein PSO2): reduction of function, classical genetics, 365-nm UVA, sensitivity factor 1.4 PMID:1944369; unspecified, classical genetics, UV irradiation PMID:7009316
